Organism: Bos taurus
Source: Gene Ontology annotations
Aspect: molecular function
Evidence codes: IBA biological aspect of ancestor; IEA electronic annotation; ISS sequence or structural similarity

Genes annotated directly (8):
- A0A3Q1MAH7: enables, IEA; IBA
- SLC17A3 (solute carrier family 17 member 3): enables, IEA
- GPHR (G protein-coupled receptor 89A): enables, ISS; IBA
- VDAC3: enables, IEA; IBA
- TMEM87A (transmembrane protein 87A): enables, IEA
- VDAC2: enables, IEA; IBA
- CLCN2: enables, IEA
- VDAC1: enables, IEA; ISS; IBA

Further genes annotated to more specific terms (7):
ANO1, CLCN1, CLCN4, CLCN5, CLCN6, CLCNK, TMC4

GO term: voltage-gated monoatomic anion channel activity
Enables the transmembrane transfer of an anion by a voltage-gated channel. An anion is a negatively charged ion. A voltage-gated channel is a channel whose open state is dependent on the voltage across the membrane in which it is embedded.
Identifier: GO:0008308
Parent terms: is a voltage-gated monoatomic ion channel activity; is a monoatomic anion channel activity
Child terms with annotated genes: voltage-gated chloride channel activity (8)
